miR-410-3p
Homo sapiens, TargetScan Human 7.2

Method: predicted from conserved seed matches in 3' UTRs; 8mer sites are usually the strongest, then 7mer-m8 and 7mer-A1

Predicted targets whose best site is 7mer-a1 (362):
ABLIM3, ACTN4, ADD2, ADIPOR2, AFF1, AFF4, AGFG2, AGO3, AHCTF1, AHSA2P, AKIRIN1, ANGPTL3, AP001267.2, APAF1, ARFGEF2, ARHGAP35, ARHGAP39, ARMC8, ATN1, ATP11A, ATP1B2, B4GALT4, BAZ2A, BCL9L, BDNF,
BEND4, BHLHE40, BMPR1A, BNIP2, BRD7, BRWD3, BSDC1, BTF3L4, BTG2, BTG3, C1orf21, CABCOCO1, CADM4, CALM1, CALN1, CAMK2N1, CAPN12, CARM1, CBL, CBX3, CCDC6, CCNT1, CD200, CD47, CDC42EP3,
CDK13, CDK19, CDON, CDS2, CEP97, CETN3, CFAP20, CGNL1, CHD2, CHIC2, CNOT2, CNOT7, CNTN4, CNTNAP1, COX20, CPED1, CREBBP, CRK, CSF1, CSF2, CTNND1, CUL4A, CXCR5, CYBRD1, DACT1,
DCAF5, DEK, DEPDC1, DGKI, DHX40, DIAPH2, DLG3, DMRTA2, DNAJC19, DNMT3A, DTX4, DYNC1I2, EFNA2, ELK3, ELMO2, EMC2, EMC7, EMSY, ERG, ERO1A, ESM1, ESR1, ETV3, ETV6, EXTL3,
FASLG, FBRS, FBXL20, FBXL3, FBXO3, FBXO42, FGFR3, FMC1-LUC7L2, FOSB, FOXD3, FOXF1, FOXQ1, FRMPD4, FZD1, FZD2, FZD5, FZD8, G3BP1, GABPA, GABPB2, GARRE1, GATA2, GFPT1, GRAMD1B, GRIN2B,
H3-3B, HACD2, HACE1, HBEGF, HDAC1, HERPUD1, HEXIM1, HLF, HNRNPU, HOXA11, HOXB8, HOXC12, HSPA4L, HTR2A, HTRA2, IGF2BP1, IGSF3, IL1RAPL1, IL4, ING2, IPO7, IQCK, KCNJ3, KDM2A, KDM3A,
KDM7A, KIRREL1, KIT, KLF12, KLF3, KLF7, KLHL15, KLHL9, KMT2D, KPNA6, KRIT1, LDLR, LGALSL, LIN7C, LOXL3, LPCAT4, LRP6, LRRC4, LRRC40, LRRC58, LRRFIP2, LUC7L2, LZTS3, MAGI3, MAP3K12,
MAP3K3, MBD5, MCAM, MCFD2, MCMBP, METAP1, MEX3D, MFAP3L, MGA, MIER1, MMP14, MMP16, MNX1, MTDH, MTMR12, MTRF1, MXD1, MYH9, MYNN, NFAT5, NFKBIZ, NMT1, NOL4L, NOL7, NPTX2,
NRDE2, NTN1, NUDT3, OSBP, OSBPL3, PALS2, PAPPA, PAPPA2, PCNP, PCNX1, PDE8B, PDPK1, PDZD2, PIK3IP1, PINX1, PJA2, PLA2G4A, PLAGL2, PLCG2, PLEKHA3, PLPP3, PLXNC1, PMEPA1, POGZ, PPARGC1B,
PPFIBP1, PPIL4, PPIP5K2, PPM1H, PPP1R3F, PPP1R9A, PREX1, PRIMA1, PRR12, PRRC2B, PRRX1, PRUNE2, PSD2, PTEN, PTPRB, RAB21, RAB6B, RANBP10, RAP1A, RASSF8, RBM3, RC3H1, RCC2, RCOR1, RELCH,
RFTN2, RGMB, RGS17, RHEB, RHOBTB2, RIPOR2, RNF214, RNF4, RNF44, ROCK2, RPS6KA3, RTN4RL1, SAMD4B, SAR1B, SAV1, SCN2B, SENP3, SERTAD4, SETD3, SF1, SH3GLB1, SH3PXD2A, SH3RF3, SHOC2, SIRAL1,
SKAP2, SLC24A2, SLC25A3, SLC25A42, SLC2A1, SLC2A12, SLC44A1, SLC8A1, SLIT3, SLITRK3, SMAD2, SMAD6, SMPX, SNIP1, SNTB1, SNTB2, SNX2, SNX27, SORL1, SORT1, SOX21, SPRED1, SRCIN1, SSBP2, STARD13,
STRN, STRN3, SUSD6, SYP, SYT14, TBC1D15, TBX18, TBX20, TCEAL1, TCERG1, TENT2, TGFBR2, TM4SF1, TMED4, TMEM106B, TMEM132B, TMEM158, TMEM170B, TMEM64, TMTC1, TNFRSF10B, TNRC18, TNRC6C, TNS1, TPPP,
TRIOBP, TRPV3, TTBK2, TUT4, UBE2B, UBE2H, UBE2I, UBTF, UBXN7, UNCX, USP1, USP6NL, VAMP2, VANGL2, VCP, VWC2, WDR31, WHRN, WNT11, WNT3, WNT9B, ZBTB7A, ZBTB8B, ZC3H6, ZC3H7B,
ZDBF2, ZDHHC20, ZDHHC5, ZER1, ZFAND5, ZNF146, ZNF207, ZNF384, ZNF592, ZNF609, ZNRF1, ZNRF2

Predicted targets whose best site is 7mer-m8 (106):
ABHD13 AC012215.1 ACVR1C ACVR2B ALG14 ANKRD12 APPBP2 ARHGAP24 ARHGEF40 ARID4B ATP2B2 BLTP3B BMPR2 C18orf32 CASK CBX8 CEP43 CFL2 COBLL1 COL8A1 COPS7B CSNK1G1 CTNNBIP1 DIXDC1 DNAJB14
DPYSL2 DTNA ELFN2 ELOA ENSG00000273217 EPS8 ETS1 ETV5 EYA3 FBXO33 FMNL2 FRRS1L GDF6 GRIA2 GTF2B GUCY1A2 HCN1 HDIP1 HNRNPA0 HOXD11 HS3ST1 IFRD1 IGF1 IP6K1 IRS1
ITPKB KLF6 KLHL29 MAML2 MDN1 MSL2 NAA35 NDNF NEXMIF NFIB NMNAT3 NR2F2 NRXN3 NUDT21 NUFIP2 PARD6G PBRM1 PCDH8 PDE3A PLEKHM2 PRKAR2B PRKD1 PTGFRN RAB4A RAI14
RAPGEF2 RAPGEF6 RASAL2 RDX RGS16 RORA RORB RPL17-C18orf32 RRAGD SAMD4A SCAI SFMBT2 SLC25A16 SLC71A1 STIMATE TEAD1 TEAD3 TIGAR TOGARAM2 TRERF1 TSC22D1 TYRP1 UNC5D VAT1L VCL
VTI1A WDR82 WWC1 YAF2 YIPF4 ZBTB20

Predicted targets whose best site is 8mer (136):
- ADCYAP1 (adenylate cyclase activating polypeptide 1)
- ADM (adrenomedullin)
- AGPAT5 (1-acylglycerol-3-phosphate O-acyltransferase 5)
- APEX1 (apurinic/apyrimidinic endodeoxyribonuclease 1)
- ARFIP1 (ARF interacting protein 1)
- ARHGAP5 (Rho GTPase activating protein 5)
- ARID2 (AT-rich interaction domain 2)
- ARK2N (arkadia (RNF111) N-terminal like PKA signaling regulator 2N)
- ARSG (arylsulfatase G)
- ATG16L1 (autophagy related 16 like 1)
- ATP8B2 (ATPase phospholipid transporting 8B2)
- BAZ2B (bromodomain adjacent to zinc finger domain 2B)
- BEND3 (BEN domain containing 3)
- BRD3 (bromodomain containing 3)
- C11orf87 (chromosome 11 open reading frame 87)
- C3orf70 (chromosome 3 open reading frame 70)
- CBFB (core-binding factor subunit beta)
- CCNA2 (cyclin A2)
- CDH11 (cadherin 11)
- CDK14 (cyclin dependent kinase 14)
- CEP15 (centrosomal protein 15)
- CHD7 (chromodomain helicase DNA binding protein 7)
- CNKSR3 (CNKSR family member 3)
- COX15 (cytochrome c oxidase assembly factor COX15)
- CPEB3 (cytoplasmic polyadenylation element binding protein 3)
- CPEB4 (cytoplasmic polyadenylation element binding protein 4)
- CPSF6 (cleavage and polyadenylation specific factor 6)
- CREB5 (cAMP responsive element binding protein 5)
- CTDSPL2 (CTD small phosphatase like 2)
- DCAF12L1 (DDB1 and CUL4 associated factor 12 like 1)
- DCAF7 (DDB1 and CUL4 associated factor 7)
- DCDC2 (doublecortin domain containing 2)
- DCTN6 (dynactin subunit 6)
- DGKH (diacylglycerol kinase eta)
- DIMT1 (DIM1 rRNA methyltransferase and ribosome maturation factor)
- EBF2 (EBF transcription factor 2)
- ELAVL4 (ELAV like RNA binding protein 4)
- ENOX2 (ecto-NOX disulfide-thiol exchanger 2)
- ENSG00000258311
- ENTPD7 (ectonucleoside triphosphate diphosphohydrolase 7)
- ERCC8 (ERCC excision repair 8, CSA ubiquitin ligase complex subunit)
- FGF7 (fibroblast growth factor 7)
- FOXP2 (forkhead box P2)
- GAB1 (GRB2 associated binding protein 1)
- GLCE (glucuronic acid epimerase)
- GLIS3 (GLIS family zinc finger 3)
- GLRA3 (glycine receptor alpha 3)
- GLRB (glycine receptor beta)
- GRHL3 (grainyhead like transcription factor 3)
- GSK3B (glycogen synthase kinase 3 beta)
- HAPLN1 (hyaluronan and proteoglycan link protein 1)
- HMGB1 (high mobility group box 1)
- HNRNPA3 (heterogeneous nuclear ribonucleoprotein A3)
- IFNAR2 (interferon alpha and beta receptor subunit 2)
- ITCH (itchy E3 ubiquitin protein ligase)
- ITGA9 (integrin subunit alpha 9)
- ITPRIPL2 (ITPRIP like 2)
- KAT6A (lysine acetyltransferase 6A)
- KCTD16 (potassium channel tetramerization domain containing 16)
- KLHL5 (kelch like family member 5)
- LCOR (ligand dependent nuclear receptor corepressor)
- LCORL (ligand dependent nuclear receptor corepressor like)
- LHX8 (LIM homeobox 8)
- LMTK2 (lemur tail kinase 2)
- LSAMP (limbic system associated membrane protein)
- MAFG (MAF bZIP transcription factor G)
- MAPK1 (mitogen-activated protein kinase 1)
- MAPRE2 (microtubule associated protein RP/EB family member 2)
- MATR3 (matrin 3)
- MED13 (mediator complex subunit 13)
- MINAR1 (membrane integral NOTCH2 associated receptor 1)
- MOB1B (MOB kinase activator 1B)
- NCOA5 (nuclear receptor coactivator 5)
- NDFIP2 (Nedd4 family interacting protein 2)
- NDST1 (N-deacetylase and N-sulfotransferase 1)
- NDST4 (N-deacetylase and N-sulfotransferase 4)
- NETO1 (neuropilin and tolloid like 1)
- NPPC (natriuretic peptide C)
- NR3C1 (nuclear receptor subfamily 3 group C member 1)
- NUMB (NUMB endocytic adaptor protein)
- NUP35 (nucleoporin 35)
- OTX2 (orthodenticle homeobox 2)
- PARD3B (par-3 family cell polarity regulator beta)
- PARG (poly(ADP-ribose) glycohydrolase)
- PCGF5 (polycomb group ring finger 5)
- PCSK5 (proprotein convertase subtilisin/kexin type 5)
- PLXDC2 (plexin domain containing 2)
- PLXNA2 (plexin A2)
- POU3F3 (POU class 3 homeobox 3)
- QKI (QKI, KH domain containing RNA binding)
- RAB8B (RAB8B, member RAS oncogene family)
- RAI1 (retinoic acid induced 1)
- RBMS2 (RNA binding motif single stranded interacting protein 2)
- RERE (arginine-glutamic acid dipeptide repeats)
- RIC1 (RIC1 partner of RAB6A GEF complex)
- RNF150 (ring finger protein 150)
- SASH1 (SAM and SH3 domain containing 1)
- SCAMP5 (secretory carrier membrane protein 5)
- SERBP1 (SERPINE1 mRNA binding protein 1)
- SLC2A13 (solute carrier family 2 member 13)
- SLC30A1 (solute carrier family 30 member 1)
- SLC34A2 (solute carrier family 34 member 2)
- SLC36A3 (solute carrier family 36 member 3)
- SLC41A2 (solute carrier family 41 member 2)
- SLC9A7 (solute carrier family 9 member A7)
- SMAD7 (SMAD family member 7)
- SNTG1 (syntrophin gamma 1)
- SP3 (Sp3 transcription factor)
- SP4 (Sp4 transcription factor)
- ST18 (ST18 C2H2C-type zinc finger transcription factor)
- ST6GAL2 (ST6 beta-galactoside alpha-2,6-sialyltransferase 2)
- ST8SIA4 (ST8 alpha-N-acetyl-neuraminide alpha-2,8-sialyltransferase 4)
- STAT3 (signal transducer and activator of transcription 3)
- STAU2 (staufen double-stranded RNA binding protein 2)
- TAFA5 (TAFA chemokine like family member 5)
- TBX4 (T-box transcription factor 4)
- TBX5 (T-box transcription factor 5)
- TCF4 (transcription factor 4)
- TEC (tec protein tyrosine kinase)
- TEX14 (testis expressed 14, intercellular bridge forming factor)
- TMEFF2 (transmembrane protein with EGF like and two follistatin like domains 2)
- TMEM108 (transmembrane protein 108)
- TNPO1 (transportin 1)
- TRAPPC3 (trafficking protein particle complex subunit 3)
- TRPC1 (transient receptor potential cation channel subfamily C member 1)
- TTYH3 (tweety family member 3)
- UBE2W (ubiquitin conjugating enzyme E2 W)
- UBR3 (ubiquitin protein ligase E3 component n-recognin 3)
- WNT7B (Wnt family member 7B)
- XIAP (X-linked inhibitor of apoptosis)
- YY1 (YY1 transcription factor)
- YY2 (YY2 transcription factor)
- ZC3H12C (zinc finger CCCH-type containing 12C)
- ZFX (zinc finger protein X-linked)
- ZKSCAN1 (zinc finger with KRAB and SCAN domains 1)
- ZZZ3 (zinc finger ZZ-type containing 3)
